# General transcription regulation

Organism: Homo sapiens
Source: Harmonizome dataset PANTHER Pathways
Set type: pathway
Association: protein-pathway associations from curated pathways
Measurement: association by literature curation

Genes (28):
BRF1, BRF2, GTF2A1, GTF2A1L, GTF2A2, GTF2B, GTF2E1, GTF2E2, GTF2F1, GTF2F2, GTF2H1, GTF2H3, GTF2H4, MTERF2, POLR2C, POLR2F, POLR2H, TAF11, TAF12, TAF1C, TAF2, TAF4, TAF6, TAF7, TAF8,
TAF9, TAF9B, TBPL1

Link: http://www.pantherdb.org/pathway/pathDetail.do?clsAccession=P00023
